Gene list: retinal ganglion cell axon guidance (GO:0031290)
Species: Drosophila melanogaster
Database: FlyEnrichr library GO Biological Process 2018
Set type: genes annotated to a Gene Ontology biological process

Genes (12):
otk, Lar, Liprin-alpha, CdGAPr, gcm, Wnt4, Dad, gogo, CadN, dsh, Med, fz2
